Structure: muscle cell
Species: Caenorhabditis elegans
Database: WormBase anatomy annotations
Description: contractile cell that makes up muscle tissue.
Identifier: WBbt:0003675
Parent terms: is a Cell; part of muscular system
Child terms with annotated genes: striated muscle (1887); non-striated muscle (4217); muscle of the reproductive system (554); cloacal muscle (1); body muscle cell (3726)
Further genes annotated only to more specific terms: 4313

Genes expressed here (256):
- aak-2: WBPaper00032396
- abce-1: partial, WBPaper00024370
- acl-6: WBPaper00042228
- acr-14 (AcetylCholine Receptor): partial, WBPaper00025141; WBPaper00030839
- acr-16: enriched, WBPaper00031003; WBPaper00050053 | partial, WBPaper00025245
- adh-1: WBPaper00041915
- agef-1: WBPaper00040913
- ags-3: WBPaper00006194 | enriched, WBPaper00031003 | partial, WBPaper00040078
- apl-1: WBPaper00046969 | partial, WBPaper00029072
- apm-3: WBPaper00026639
- aqp-2 (Aquaporin-9): WBPaper00029039 | enriched, WBPaper00050053
- aqp-7: WBPaper00029039 | enriched, WBPaper00031003; WBPaper00050053
- arl-8 (ADP-ribosylation factor-like protein 8B): partial, WBPaper00036285
- asp-6: WBPaper00028758
- atf-6: WBPaper00026830
- bcl-11: partial, WBPaper00042262
- bkip-1: WBPaper00037877
- bro-1: partial, WBPaper00031094
- C16E9.2: WBPaper00055185
- C33D9.6: WBPaper00042170
- cah-2: WBPaper00040634
- cah-3: WBPaper00040634 | enriched, WBPaper00031003; WBPaper00050053
- cah-4: WBPaper00040634
- cah-5: WBPaper00040634 | enriched, WBPaper00031003
- cam-1: WBPaper00053172
- cat-4: partial, WBPaper00005354
- catp-8: WBPaper00061583
- ccb-1: enriched, WBPaper00050053 | partial, WBPaper00040141
- ccdc-55: WBPaper00040713
- cct-1: WBPaper00002985 | enriched, WBPaper00031003
- cebp-1: WBPaper00050514
- ced-3: WBPaper00049933
- ceh-20: WBPaper00029055
- cey-1: WBPaper00002044
- chpf-1: WBPaper00048801 | enriched, WBPaper00031003
- cisd-1: WBPaper00054223 | enriched, WBPaper00031003
- clh-3: WBPaper00003797
- clp-2: WBPaper00056905
- clr-1: WBPaper00049343
- cnb-1: WBPaper00005148; WBPaper00038444 | enriched, WBPaper00031003; WBPaper00050053
- coq-8: WBPaper00027036
- cpna-2: enriched, WBPaper00031003 | partial, WBPaper00026677
- ctn-1: WBPaper00041089 | enriched, WBPaper00031003 | partial, WBPaper00036762
- cul-1 (Cullin-1): partial, WBPaper00029221
- cwn-1: enriched, WBPaper00031003; WBPaper00050053 | partial, WBPaper00027140; WBPaper00040343
- daf-1: partial, WBPaper00004282
- daf-16: WBPaper00002914 | partial, WBPaper00027062
- daf-5: WBPaper00006391
- deb-1 (Vinculin): WBPaper00056700 | enriched, WBPaper00031003; WBPaper00050053
- die-1: WBPaper00004781
- dmd-6: WBPaper00042262 | enriched, WBPaper00050053
- dpy-18: WBPaper00046085
- dyc-1: enriched, WBPaper00031003 | partial, WBPaper00031344
- eat-3: WBPaper00031851
- egl-20: WBPaper00003818 | partial, WBPaper00027140; WBPaper00028436
- egl-30: WBPaper00006284
- emb-9: WBPaper00056581 | enriched, WBPaper00031003; WBPaper00050053
- endu-2: WBPaper00055032 | partial, WBPaper00061106
- eps-8: partial, WBPaper00027626
- etr-1: WBPaper00038444 | enriched, WBPaper00031003
- exl-1: WBPaper00006263; WBPaper00027655 | enriched, WBPaper00031003
- exp-2: WBPaper00003840
- F15G9.1: WBPaper00038444
- F49E2.5 (Nucleolar protein 16;Translation initiation factor IF-2): WBPaper00002319 | enriched, WBPaper00050053
- fhod-1: WBPaper00041258
- fkh-7: WBPaper00042262 | uncertain, WBPaper00042262
- gla-3: partial, WBPaper00028398
- glf-1 (Amine oxidase domain-containing protein): partial, WBPaper00026629
- glo-4: enriched, WBPaper00031003 | partial, WBPaper00030940
- glt-1: WBPaper00056619
- gly-13: WBPaper00003352
- gly-18: enriched, WBPaper00031003 | uncertain, WBPaper00052967
- gon-1: WBPaper00003556; WBPaper00045753
- gpa-12: WBPaper00006266
- gpa-7: WBPaper00003465
- gpc-2: WBPaper00005150 | partial, WBPaper00029109
- gpd-2: WBPaper00041915 | enriched, WBPaper00031003; WBPaper00050053
- grld-1: partial, WBPaper00037743
- gst-4: WBPaper00005888; WBPaper00048645 | enriched, WBPaper00031003
- haf-2: partial, WBPaper00024561
- haf-6: partial, WBPaper00027644
- hlh-1: WBPaper00003138 | enriched, WBPaper00031003
- hmp-1: WBPaper00056291
- hrpk-1 (Heterogeneous nuclear ribonucleoprotein K homolog): WBPaper00058673
- hsp-12.6 (SHSP domain-containing protein): WBPaper00041915
- hsp-43: WBPaper00004387
- hsp-6: WBPaper00005227
- hsp-60 (Chaperonin homolog Hsp-60, mitochondrial;Heat shock protein 60): WBPaper00050899
- hsp-90: partial, WBPaper00033089
- hst-2: partial, WBPaper00024916
- icd-1: WBPaper00006037; WBPaper00045675
- icd-2: WBPaper00045675 | enriched, WBPaper00031003
- ima-3: WBPaper00057211
- inx-3: WBPaper00005286
- itr-1: WBPaper00004568
- jmjd-1.2: WBPaper00050709
- jph-1: WBPaper00005001 | enriched, WBPaper00050053
- jun-1: WBPaper00042262 | uncertain, WBPaper00042262
- ketn-1: WBPaper00003940 | enriched, WBPaper00031003
- klc-2: partial, WBPaper00024617
- lam-3 (Laminin subunit alpha lam-3): partial, WBPaper00006014
- let-363: WBPaper00053813
- let-7: WBPaper00005971; WBPaper00048645 | enriched, WBPaper00050053
- let-756 (Protein let-756): WBPaper00013503 | enriched, WBPaper00031003
- lev-11: WBPaper00005168 | enriched, WBPaper00031003; WBPaper00050053
- lgc-55: WBPaper00033406 | enriched, WBPaper00031003
- lgg-2 (Protein lgg;Protein lgg-2): partial, WBPaper00036347
- lin-17: WBPaper00041941
- lin-28: WBPaper00002728
- lin-4: WBPaper00045501
- lin-53: WBPaper00057153
- linc-5: WBPaper00050053
- linc-55: WBPaper00050053 | enriched, WBPaper00050053
- linc-57: WBPaper00050053
- lir-1: WBPaper00003532 | enriched, WBPaper00050053
- lnp-1: partial, WBPaper00031526
- lpr-4: partial, WBPaper00026629
- lron-11: WBPaper00040470
- lron-9: WBPaper00040470
- lsm-6: WBPaper00002523
- madd-2: enriched, WBPaper00050053 | partial, WBPaper00036484
- mec-5: enriched, WBPaper00031003; WBPaper00050053 | partial, WBPaper00024622
- mef-2: WBPaper00004244
- mel-26 (Protein maternal effect lethal 26;Protein roadkill): WBPaper00041265
- micu-1: partial, WBPaper00059203
- mig-15: partial, WBPaper00032247
- mig-6: partial, WBPaper00033006
- mir-1: WBPaper00053778
- mir-231: WBPaper00053778
- mir-52: WBPaper00036127
- mir-53: WBPaper00036127; WBPaper00053778
- mir-57: WBPaper00053778
- mml-1: WBPaper00049450
- mnp-1: WBPaper00050854 | enriched, WBPaper00031003
- mom-2: WBPaper00043969
- mrp-5: partial, WBPaper00024561
- mstr-1: WBPaper00041419
- mthf-1: WBPaper00054627
- mtm-9: WBPaper00037794
- myo-3: WBPaper00031556 | enriched, WBPaper00031003; WBPaper00050053
- myrf-1: WBPaper00040293
- nep-2 (Neprilysin-2): enriched, WBPaper00031003 | partial, WBPaper00037677
- nfyb-1: WBPaper00060006
- nhr-3: partial, WBPaper00031532
- nhr-46: WBPaper00042262
- nhr-49: WBPaper00046079
- nhr-66: WBPaper00060702
- nhr-80: WBPaper00003754
- nhx-1: WBPaper00005421
- nid-1: WBPaper00056581
- nmad-1: WBPaper00041915
- npr-5: WBPaper00062550 | enriched, WBPaper00050053
- pac-1: WBPaper00002318
- pat-3: WBPaper00041117 | enriched, WBPaper00031003
- pck-2: enriched, WBPaper00031003 | partial, WBPaper00028335
- pdfr-1: WBPaper00054889
- pdr-1: WBPaper00026844
- pef-1: WBPaper00004766 | enriched, WBPaper00031003
- pek-1: WBPaper00026830
- pen-2: WBPaper00005374
- pes-7: WBPaper00059357
- pezo-1: WBPaper00062168
- pfd-6: WBPaper00055827 | enriched, WBPaper00031003
- pfk-1.1: WBPaper00060131 | enriched, WBPaper00031003
- pges-2: WBPaper00035442
- phg-1 (Growth arrest-specific protein 1 homolog): WBPaper00005230
- pkc-3: WBPaper00002989
- plag-15: WBPaper00061595 | enriched, WBPaper00031003
- ppm-2: WBPaper00045251
- pry-1: WBPaper00060779 | enriched, WBPaper00031003; WBPaper00050053
- ptb-1: WBPaper00049664
- ptp-1: WBPaper00005184
- ptr-25: WBPaper00004698
- pxd-1: WBPaper00061878
- rad-8: WBPaper00040163
- rbm-5: partial, WBPaper00055364
- reps-1: WBPaper00044183
- rme-8 (J domain-containing protein): WBPaper00004810
- rnt-1: enriched, WBPaper00031003 | partial, WBPaper00031094
- rpom-1: WBPaper00056936
- rsbp-1: WBPaper00038444
- sax-1: WBPaper00004340
- sax-3: WBPaper00055911
- sax-7 (Fibronectin type-III domain-containing protein;Neuroglian): partial, WBPaper00032183
- sec-6 (Exocyst complex component 3): WBPaper00040841
- selt-1.1: WBPaper00051003
- set-18: WBPaper00054298 | enriched, WBPaper00031003
- set-30: WBPaper00054298 | enriched, WBPaper00031003; WBPaper00050053
- shk-1: WBPaper00006234 | enriched, WBPaper00031003
- shl-1: WBPaper00006234
- sid-5: WBPaper00041563 | enriched, WBPaper00031003; WBPaper00050053
- sir-2.1: WBPaper00035442
- smg-2: WBPaper00050891
- smg-4: WBPaper00004705 | enriched, WBPaper00031003
- sqst-1: WBPaper00045675 | enriched, WBPaper00050053
- sra-10: partial, WBPaper00002314
- sra-13: WBPaper00005965
- srp-3: partial, WBPaper00027205
- srz-94 (Serpentine Receptor, class Z): WBPaper00053510
- stdh-1: WBPaper00041915 | enriched, WBPaper00031003
- sup-9: WBPaper00004644 | enriched, WBPaper00031003
- sur-7: WBPaper00006388
- svh-2: WBPaper00040839
- swsn-9: WBPaper00046494
- syd-2: WBPaper00003678; WBPaper00048469 | enriched, WBPaper00031003
- syd-9: WBPaper00027711
- T14B1.1: WBPaper00002319 | enriched, WBPaper00031003
- tatn-1: WBPaper00031468 | enriched, WBPaper00031003
- tax-6: WBPaper00005148 | partial, WBPaper00026635
- tba-1: WBPaper00002176
- tbx-8: partial, WBPaper00024194
- tbx-9: partial, WBPaper00024194
- tcer-1: WBPaper00035189
- tdp-1: WBPaper00041295
- tfg-1: WBPaper00038310
- tomm-70 (Mitochondrial import receptor subunit tomm-70): WBPaper00042465
- tps-1: WBPaper00041915 | enriched, WBPaper00031003
- tps-2: WBPaper00041915 | enriched, WBPaper00031003
- trxr-2: WBPaper00041336
- ttn-1: WBPaper00005546 | enriched, WBPaper00031003
- twk-20: WBPaper00004644
- twk-23: WBPaper00004644
- ubh-4: WBPaper00042588
- uev-1: WBPaper00037956
- uggt-1: WBPaper00060116
- ugt-63: WBPaper00037704
- unc-116: partial, WBPaper00024617
- unc-130: WBPaper00004380
- unc-14: WBPaper00053027
- unc-23: WBPaper00048629 | enriched, WBPaper00050053
- unc-39: WBPaper00050496
- unc-44: WBPaper00050654 | enriched, WBPaper00031003; WBPaper00050053
- unc-6: WBPaper00036072 | partial, WBPaper00036072
- unc-60: WBPaper00005168 | enriched, WBPaper00031003
- unc-62: WBPaper00042262 | uncertain, WBPaper00042262
- unc-64: WBPaper00048469 | enriched, WBPaper00050053
- unc-68 (Ryanodine receptor): WBPaper00053330 | enriched, WBPaper00031003
- unc-7 (Innexin;Innexin unc-7): WBPaper00033075
- unc-73: WBPaper00003027 | enriched, WBPaper00031003
- unc-9: enriched, WBPaper00031003; WBPaper00050053 | partial, WBPaper00027055
- utx-1: WBPaper00039978
- vab-3 (Paired box protein 6 homolog): WBPaper00042262
- vab-7: partial, WBPaper00005153
- vha-12: WBPaper00040818
- vpr-1 (Major sperm protein): WBPaper00040690
- vps-45: partial, WBPaper00029049
- vwa-8 (ATPase dynein-related AAA domain-containing protein;VWFA domain-containing protein): WBPaper00059750
- wdr-23: WBPaper00042215
- wdr-5.1: partial, WBPaper00032309
- wrt-3: partial, WBPaper00003717
- xrep-4: WBPaper00050963
- Y56A3A.22 (DUF1279 domain-containing protein): WBPaper00061045
- znf-207: WBPaper00051282
- zoo-1: WBPaper00032115 | enriched, WBPaper00031003
- ztf-26: enriched, WBPaper00031003 | uncertain, WBPaper00042262
- zyx-1: WBPaper00045785 | enriched, WBPaper00050053 | partial, WBPaper00031344

Genes expressed here: enriched, WBPaper00031003; WBPaper00050053 (256):
paf-2, F08D12.7, mxl-3, egal-1, zzz-1, ttr-41, F28B3.6, E04F6.9, stn-1, dig-1, T10B10.4, ucr-2.2, F18G5.6, C07E3.9, dhp-2, Y116F11A.6, T01E8.1, fdgt-1, rpn-10, T23E7.2, dim-1, rsu-1, gldi-9, F35A5.1, F33C8.4,
upb-1, F22B7.9, F59C12.3, eol-1, snf-11, mlc-2, F21C10.10, unc-27, mlp-1, gst-43, pzls-1, cest-27, F09B9.4, K02B7.3, C54E10.6, ZK228.3, calm-1, aldo-1, msra-1, twk-18, F40A3.6, tba-4, cex-2, ttr-6, F46C8.3,
tts-1, pat-2, heh-1, F56F11.2, F32B5.7, lec-2, tmd-2, C03H5.5, Y39C12A.9, F19C7.8, mai-1, ace-1, ZK1073.2, H06I04.6, idhg-2, lec-1, C46G7.2, ndx-1, F08B12.4, pho-14, F48F7.5, vps-4, C49A1.10, inx-1, hsp-12.1,
C17H12.11, bcat-1, T07D4.2, K06A9.3, dur-1, T05E7.4, vab-8, Y55F3BR.6, F42H10.3, nssp-11, ttr-35, Y44A6D.3, csq-1, F40A3.4, unc-120, cct-8, elp-1, alp-1, tag-243, anmt-1, pat-6, ttr-47, ftt-2, Y94H6A.10, F01F1.3,
far-1, C18G1.1, sec-15, cor-1, fln-1, gsto-3, F44G4.6, D2007.1, pck-1, ric-3, pat-9, asb-2, meic-1, D2005.3, Y72A10A.1, tag-273, C38C3.4, pqn-52, ttr-51, gei-15, sup-12, C12D12.3, F44B9.2, C24A8.5, tmem-24,
pat-4, F22E12.1, tln-1, unc-93, test-1, Y45G5AM.6, sir-2.2, T13C2.3, aakg-3, T01G1.2, acp-1, C15H9.9, lec-5, txt-13, unc-95, slc-25A10, F29B9.8, pcp-5, cal-2, his-71, pxl-1, E04F6.8, tric-1B.1, srlf-31, fbl-1,
somi-1, mtcl-1, best-23, W06A7.2, unc-97, pqn-42, sorb-1, C18B2.3, T11B7.2, tni-1, acs-17, T05G5.1, F41B4.1, spp-10, gln-3, snai-1, cpna-1, fkb-5, sca-1, unc-22, Y69E1A.5, B0379.7, sfxn-5, unc-78, C46C11.3,
zig-1, W02B8.1, dlc-2, far-2, gei-13, unc-87, zig-12, tmie-1, sto-5, F40F9.10, T03G6.3, mct-3, hst-3.1, ZK809.8, far-6, C05D9.3, tsp-11, unc-96, F07H5.4, F26A3.4, zipt-13, ZK177.9, tnt-2, ttr-5, R04B5.5,
ctsa-1.1, gana-1, anmt-2, alh-12, ZK856.7, ndnf-1, tmc-2, T28A11.2, sup-18, lin-1, nrf-5, btb-14, tag-278, B0416.7, T28A11.16, gyg-1, ttr-36, Y39A1A.20, unc-129, zfp-3, C39B10.3, ZK757.2, txt-14, R05D7.1, sma-3,
gta-1, cri-2, F54B11.8, anmt-3, T09B4.8, rnst-2, mup-2, oig-2, slc-5A12, C10G8.8, lim-9, tns-1, twk-8, hsp-25, F38B2.4, dys-1, F53A3.7, ttr-17, gpd-3, pfn-3, fbxl-4, hpo-28, tni-3, endu-1, F13H10.5,
Y43F8B.11, alh-8, T04B2.3, Y43F8B.1, F10G2.1, dhcr-7

Genes expressed here: WBPaper00048469 (16):
tbb-4, shn-1, ehs-1, ric-19, unc-104, unc-11, ben-1, unc-108, snt-1, unc-57, tbb-1, sng-1, ric-4, snb-1, nsf-1, maco-1

Genes expressed here: WBPaper00048645 (4):
acdh-2, eef-1A.1, mir-71, trap-2

Genes expressed here: WBPaper00054298 (10):
lin-59, met-1, met-2, set-16, set-25, set-26, set-27, set-29, set-4, set-6

Genes expressed here: enriched, WBPaper00031003 (1001):
aagr-2, aat-2, abf-1, abhd-5.2, abts-3, acdh-10, acdh-11, acdh-12, acdh-7, acdh-9, acer-1, acl-1, acl-7, aco-2, acr-8, acs-15, acs-16, acy-3, afd-1, agxt-1, ahsa-1, alh-11, alh-6, allo-1, aqp-11,
ark-1, arrd-15, arrd-18, arrd-19, asg-1, asg-2, asm-1, asp-4, asps-1, atf-4, B0001.4, B0228.6, B0272.3, B0273.1, B0310.1, B0379.1, B0391.1, B0462.1, B0546.4, B0564.6, B0564.9, bar-1, bca-1, bca-2, bckd-1A,
bcs-1, best-26, bgal-1, btb-12, C01G10.7, C02B8.6, C02D5.2, C03B1.3, C03B1.4, C05C12.6, C05D11.5, C05D2.11, C05G5.1, C06A6.4, C07D10.1, C07E3.8, C07H6.2, C08F1.12, C08F1.13, C09B7.2, C09D4.2, C09E8.1, C09F9.1, C09G9.1, C10G8.2,
C11D2.7, C11E4.6, C13A2.2, C13F10.1, C14A4.12, C14H10.2, C15A11.2, C17B7.4, C17H12.10, C17H12.37, C23G10.5, C24D10.6, C24H10.2, C25D7.16, C25D7.5, C25H3.7, C26B9.2, C27B7.7, C27C12.3, C29F5.1, C29G2.7, C31H5.1, C32A9.1, C32E12.4, C32E8.9,
C33D3.3, C34F11.2, C35A5.6, C35E7.11, C40H1.7, C41D11.3, C44H4.6, C46H11.10, C48B6.9, C48E7.6, C50B6.1, C50B6.9, C50F2.4, C54G4.7, C55B6.4, C56A3.8, cal-1, catp-2, cblc-1, CC8.2, ccd-5, ccg-1, cct-2, cct-4, cct-6,
cct-7, cdc-14, cdc-48.2, cdd-2, cdk-14, ced-11, cee-1, ceeh-2, ceh-13, ceh-18, ceh-33, ceh-34, cest-16, cey-4, chch-3, chil-24, chts-1, cka-1, ckr-2, clc-9, clec-155, clec-233, clec-257, clec-264, clec-40,
clh-1, clh-2, clhm-1, clik-1, clk-1, coa-5, col-76, comt-3, coq-4, cox-6A, cpb-3, cpg-4, cpg-9, cpn-3, cpr-1, cpt-2, cth-1, cth-2, cup-16, cwn-2, cyp-35A4, D1007.15, D1054.1, D1054.3, D1065.3,
D1086.1, D1086.2, D1086.5, D2063.1, D2085.7, D2092.4, dagl-2, dbt-1, DC2.5, decr-1.1, deg-3, del-1, del-10, DH11.2, dhhc-1, dhs-12, dhs-19, dhs-25, dhs-9, dif-1, dlat-2, dlc-1, dml-1, dmsr-1, dmsr-7,
dnj-18, dnj-3, dpf-1, dpy-19, dpy-20, drh-1, E01G4.3, E01G4.5, E04F6.10, ech-3, ech-4, eef-1B.2, efa-6, EGAP4.1, egl-15, egl-44, eif-3.D, eif-3.L, ekl-1, elli-1, emre-1, enpp-1, ensh-1, epi-1, ept-1,
erd-2.1, etfa-1, etfb-1, exc-5, F01G4.6, F02A9.1, F02A9.7, F07G6.2, F07H5.3, F08F3.10, F08G12.5, F10A3.11, F10E7.6, F11D11.3, F13B12.6, F13G3.10, F13H8.6, F14H12.7, F15B10.3, F15G9.5, F16A11.5, F19B10.1, F19C6.4, F19C7.3, F20D6.10,
F21C10.7, F21D5.3, F21D9.4, F21E9.6, F21H7.2, F21H7.3, F21H7.5, F22B7.1, F22B8.7, F22E5.6, F22E5.9, F22H10.6, F25B4.4, F25E2.3, F25F8.1, F26D11.1, F28B3.10, F28C6.10, F28C6.5, F28C6.8, F28E10.16, F31F6.1, F33D4.4, F33H2.6, F35C11.3,
F35C8.8, F35F10.5, F36A2.7, F36F2.1, F37A4.4, F37H8.5, F38E9.4, F39B2.3, F40A3.3, F40F9.3, F41E7.2, F41G3.6, F41H10.2, F42E11.3, F42G10.1, F43B10.1, F43E2.6, F43G9.4, F44A2.5, F44E2.6, F44E5.1, F45D11.1, F45D11.14, F45D11.15, F45D11.16,
F45D11.2, F45D11.3, F45D11.4, F45E12.5, F46B6.12, F46C5.6, F46H5.3, F47B10.8, F47B3.3, F47B7.6, F47B8.1, F48D6.4, F49H12.4, F52E1.12, F53A3.1, F53F1.3, F53F10.1, F53H4.4, F54B11.9, F54E2.1, F56A11.5, F56A8.3, F57B9.1, F58E2.1, F59E12.16,
F59E12.6, F59E12.8, F59F4.3, F59F5.5, fat-2, fbp-1, fbxa-220, fbxa-59, fbxa-64, fbxa-65, fbxa-82, fbxb-61, fbxb-62, fbxb-63, fbxl-1, fipr-17, fkb-8, fkh-2, flad-1, flap-1, folt-1, frm-3, frm-5.1, gar-3, gas-1,
gba-3, gbb-2, gbh-2, gclm-1, gcp-2.1, gdh-1, gei-3, gfrl-1, gid-2, glb-1, glc-4, gld-1, gld-2, gldr-2, glod-4, glr-8, glrx-10, glrx-5, gly-16, gly-2, got-2.2, gpa-6, gpdh-2, gpx-6, grd-11,
gsnl-1, gsp-3, gsp-4, gsr-1, gst-2, gst-22, gst-26, gst-29, gst-3, gstk-2, gsto-2, gsy-1, gtnt-23, gtnt-28, H06H21.37, H06I04.14, H12D21.9, hach-1, hadb-1, har-1, hif-1, him-4, hip-1, hlb-1, hmg-5,
hpo-39, hrpa-2, hsp-12.2, hsp-12.3, hum-7, hzl-1, iars-2, icl-1, idha-1, idhb-1, idpp-10, ikb-1, insc-1, inx-18, ipgm-1, irld-34, irld-4, iscu-1, islo-1, isp-1, jmjd-5, K01A2.12, K01A2.9, K02E2.6, K02E2.8,
K02F3.9, K03H1.9, K04C2.3, K04G11.1, K04H4.5, K05F6.16, K06A9.2, K06H7.2, K07A1.3, K07A12.5, K07B1.4, K07C5.2, K07F5.6, K08B5.2, K08C7.6, K08C7.7, K08D12.3, K08E4.3, K08E7.8, K09A9.6, K09E2.3, K11H12.1, K11H12.3, K11H3.2, K12C11.1,
K12H6.5, kat-1, kel-1, kin-1, kin-32, kin-5, kqt-2, kvs-5, lact-4, lam-2, lbp-2, lbp-3, lect-2, lelo-1, let-2, let-268, let-721, lev-1, lev-8, lev-9, lgc-34, lgc-39, lgc-40, lias-1, lid-1,
lido-12, lin-18, lin-2, lin-40, lipl-7, lov-1, lpr-2, lron-12, lron-15, lsy-12, lys-3, M01G12.9, M04D8.4, M05D6.5, M151.4, M79.2, maa-1, mab-21, madd-3, magu-2, mai-2, mak-1, marb-1, mce-1, mdh-1,
mdh-2, mdl-1, mdt-6, mdt-9, mec-2, mev-1, mif-1, mig-1, mig-17, mig-18, mlc-1, mlc-3, mlcd-1, mlck-1, mlt-4, mmab-1, mmad-1, mmcm-1, moc-3, moc-5, mod-1, mps-2, mpst-1, mrp-8, mrpl-10,
mrpl-35, mrpl-50, mrpl-9, mrps-10, mrps-12, mrps-16, mrps-23, mrps-28, mrps-34, mtm-5, mtp-18, mvb-12, mvk-1, mxl-2, mxt-1, myo-6, nas-28, nas-39, nas-9, natc-2, nbs-1, ncs-3, ncs-4, ncs-5, ncx-2,
ncx-8, ndk-1, ndua-12, ndub-11, ndub-2, ndub-3, ndub-7, nduc-2, ndus-8, ndx-4, nfm-1, ngat-1, nhj-1, nhl-1, nhr-13, nhr-166, nhr-182, nhr-222, nhr-237, nhr-238, nhr-34, nhr-42, nhr-69, nit-1, nkat-3,
nlg-1, nlp-2, nmy-3, noca-1, noca-2, npp-24, npr-12, npr-39, nspg-7.2, nstp-1, nuaf-3, nubp-1, nuo-2, nyn-3, oac-33, oct-2, osg-1, ost-1, otpl-5, otub-1, pak-1, pals-22, pals-23, pas-1, pas-2,
pas-3, pas-4, pas-7, pat-10, pbs-1, pbs-2, pbs-3, pbs-5, pbs-6, pbs-7, pcca-1, pcm-1, pcs-1, pcyt-2.1, pcyt-2.2, pdp-1, pdzd-8, peb-1, pes-4, pfd-3, pfkb-1.1, pgk-1, pgm-1, phm-2, pho-7,
phy-2, picc-1, pifk-1B, pign-1, pkg-2, plc-1, plc-2, plin-1, plpp-1.1, plpp-1.2, pole-3, ppat-1, ppt-1, pptr-2, pqn-22, pqn-24, pqn-48, pqn-62, pqn-72, praf-3, prk-1, ptr-12, ptr-24, pup-3, pvf-1,
pyc-1, pyk-2, R02D5.6, R02D5.9, R03E9.2, R04B5.6, R05D3.6, R06C1.4, R07E3.7, R07E4.3, R08D7.7, R102.1, R10H1.1, R12C12.7, R12C12.9, R13H4.2, R148.7, R151.1, R31.2, rab-6.1, rab-6.2, rad-23, ran-4, rars-2, rcs-1,
rga-5, rib-1, rml-1, rog-1, rpap-3, rpl-11.2, rpl-26, rpn-12, rpn-2, rpn-5, rpn-6.1, rpn-7, rpn-8, rps-15A, rps-18, rps-20, rpt-1, rpt-2, rpt-3, rpt-4, rpt-5, rpt-6, rrc-1, rsp-5, sbp-1,
scrm-3, sdha-1, sdhb-1, sdz-3, sdz-38, sel-15, sfrp-1, sfxn-1.5, sgca-1, sgcb-1, sgn-1, sgt-1, shw-1, slc-25A32, slc-25A51, slc-9B.2, spi-1, spig-6, spon-1, spp-15, spp-22, spr-2, sqd-1, sqrd-1, sra-39,
srd-17, srd-75, sre-2, sre-33, sre-38, srg-24, srh-123, srh-154, srh-173, srh-175, srh-184, srh-215, srh-277, srh-295, srh-307, srh-41, srh-46, srh-69, srh-70, sri-11, sri-19, sri-45, sri-5, sri-54, srj-37,
srp-1, srp-8, srsx-25, srt-46, sru-11, sru-29, sru-46, srv-5, srw-37, srw-61, srx-4, srz-13, srz-14, srz-6, srz-96, ssu-2, stn-2, sto-6, str-148, str-160, str-205, str-262, str-31, strl-1, sul-1,
sup-10, swt-7, syg-1, syg-2, syx-16, T02G5.4, T04A6.1, T04A8.7, T04C10.11, T05A7.1, T06D8.9, T07C12.10, T08B2.12, T09B9.4, T10G3.1, T10G3.2, T12A7.6, T12A7.7, T12D8.9, T13C5.6, T13G4.4, T13H5.1, T15B12.1, T19D2.3, T20F7.5,
T21B10.3, T21B6.3, T21E3.2, T22C1.6, T22H2.4, T23D5.3, T23F2.2, T24E12.3, T24H7.9, T27E4.1, T27F6.7, T28A11.25, T28C6.8, T28D6.6, T28H10.2, T28H11.7, taap-1, taf-11.2, tag-138, tag-18, tag-296, tag-321, tag-322, tag-348, tat-4,
tax-2, tba-2, tbx-41, tep-1, thum-1, tig-2, timm-23, tin-9.1, tnt-3, toca-2, tomm-20, tomm-40, tpi-1, tre-3, trmt-10A, trx-2, try-8, tsfm-1, tsp-15, tsp-17, tsp-8, ttc-1, ttr-10, ttr-16, ttr-24,
ttr-25, ttr-48, twk-12, twk-24, twk-28, twk-31, twk-42, twk-45, txl-1, ubc-13, ubc-20, ubxn-1, ufd-1, ugt-42, ugt-8, uig-1, umps-1, unc-105, unc-112, unc-15, unc-29, unc-38, unc-45, unc-49, unc-52,
unc-54, unc-63, unc-70, unc-82, unc-89, unc-94, unc-98, vab-19, VC5.2, vig-1, vps-2, W01A11.1, W01A8.2, W01A8.8, W03D8.1, W03D8.14, W03F9.4, W03G11.3, W05B10.4, W05F2.4, W05H7.1, W06A11.1, W06A7.4, W06H8.2, W07A12.4,
W07E11.1, W08A12.2, W08E12.7, W09G3.6, W10C4.1, wago-2, wht-7, wts-1, Y102A11A.1, Y105E8A.11, Y106G6H.8, Y110A7A.7, Y116A8C.27, Y11D7A.10, Y17D7B.4, Y17D7B.5, Y17D7B.7, Y17G7B.19, Y19D10A.17, Y19D10A.4, Y19D10A.5, Y22D7AL.10, Y25C1A.13, Y32F6A.5, Y34B4A.7,
Y37D8A.2, Y38F1A.1, Y38F1A.2, Y39B6A.1, Y40A1A.3, Y42G9A.3, Y43B11AR.3, Y44A6C.1, Y45F10B.13, Y46D2A.1, Y46G5A.20, Y47H10A.4, Y48D7A.1, Y49F6A.5, Y49F6C.7, Y53F4B.45, Y53G8B.2, Y53H1B.2, Y54F10AR.2, Y54G9A.7, Y55D5A.3, Y57A10A.29, Y57E12AL.6, Y57E12B.4, Y58A7A.1,
Y59A8B.26, Y59E1A.4, Y62E10A.23, Y67D8C.9, Y69F12A.1, Y71A12B.10, Y71F9AL.10, Y71F9AR.2, Y71F9AR.4, Y71F9B.2, Y71H2B.4, Y71H2B.8, Y73F8A.26, Y75B7AR.1, Y75D11A.2, Y7A5A.1, Y7A5A.2, Y7A5A.7, Y95B8A.6, Y97E10AR.2, Y9C2UA.1, yop-1, ZC247.2, ZC262.5, ZC374.2,
ZC412.3, ZC449.1, zig-6, zig-7, zip-3, zipt-16, ZK1058.9, ZK121.2, ZK1240.11, ZK1240.3, ZK1320.9, ZK1321.4, ZK218.11, ZK228.4, ZK418.13, ZK470.6, ZK616.2, ZK697.8, ZK792.7, ZK813.1, ZK822.1, ZK829.7, ZK867.2, ZK973.11, zmp-1,
ztf-31

Genes expressed here: enriched, WBPaper00050053 (472):
21ur-14318, 21ur-9145, aakb-1, aat-5, abhd-14, act-1, adah-1, ampd-1, arrd-17, arrd-22, arrd-25, atat-2, atgp-1, atn-1, B0205.12, B0207.10, B0286.1, B0457.6, B0507.2, B0507.7, bcas-2, bicd-1, bigr-1, bre-1, byn-1,
C02F5.3, C03B8.3, C03F11.4, C04C11.23, C04E12.2, C04F12.8, C05B5.10, C05D9.7, C06A12.3, C06B3.6, C06E4.8, C06H5.8, C07H4.1, C08B6.8, C08E8.3, C11H1.9, C15F1.5, C16C10.8, C17C3.24, C17H12.12, C23H3.2, C23H3.5, C24A3.2, C25F9.16, C30F12.4,
C31H5.4, C31H5.5, C33B4.4, C33D9.3, C35D10.1, C36C5.14, C36C5.15, C36C5.4, C37A5.11, C43C3.4, C46F11.6, C50D2.7, C54C6.7, C54F6.5, calu-1, cbp-3, cct-5, cdr-4, ced-10, ceh-89, cex-1, che-13, cir-1, cka-2, clec-149,
coa-6, cog-1, col-155, cox-17, cox-19, cpl-1, cpn-4, cpna-5, crn-5, csn-2, csn-4, cul-6, cutl-5, cyh-1, cysl-1, D1025.1, D1081.4, D2007.2, D2024.10, dap-1, ddn-1, dlc-3, dnj-20, dnj-21, dpsm-1,
drh-2, droe-4, droe-8, dss-1, dyb-1, dylt-1, ebp-1, eef-1A.2, eef-1B.1, efhd-1, efn-2, egl-3, eif-3.F, ekl-6, elpc-3, eppl-1, eva-1, exc-13, exc-9, exh-1, exos-9, F08G12.1, F08G5.3, F09B9.5, F09C6.13,
F09E10.6, F09F7.6, F10E7.9, F10E9.4, F13D11.3, F13H10.6, F14F9.4, F16B3.3, F16B4.2, F17C8.3, F18H3.4, F20A1.8, F22B5.10, F23C8.3, F23D12.7, F28B12.6, F28D9.4, F29D10.1, F35E2.5, F35F10.13, F35H10.6, F36F2.2, F36G3.2, F37A8.1, F37A8.5,
F37C4.5, F39H12.3, F40F8.5, F41B4.3, F41C3.11, F42D1.4, F43G6.4, F43G9.13, F46G11.4, F46H5.7, F46H6.5, F47B8.2, F47D12.6, F47G3.4, F48E8.8, F49H6.5, F52B11.5, F53A9.7, F53B2.8, F53F4.11, F54E4.3, F55C12.4, F56F10.1, F56H6.2, F56H9.2,
F58A3.4, F58B3.4, F58H1.7, F59B1.10, F59C6.19, famk-1, fbxa-162, fbxa-33, fbxa-34, fbxa-35, fbxa-37, fbxa-49, fbxa-79, fbxa-83, fce-1, flp-10, fos-1, glam-1, glb-11, glb-20, gldi-4, got-1.2, gpb-2, gpi-1, gst-39,
gur-4, H10D18.5, H11E01.2, hil-1, hot-1, hrg-4, hxk-2, icln-1, ifas-3, ife-1, iff-2, immt-1, jmjc-1, K01A2.10, K02G10.15, K05F1.10, K07A12.1, K07F5.15, K07F5.16, K09G1.1, K10C9.1, K10C9.9, K10G9.2, K11D12.11, K11D12.7,
K11H12.7, kin-2, klp-3, kynu-1, lact-1, lec-3, lep-5, lgc-10, lido-10, lido-11, lido-8, linc-30, lntl-1, lrch-1, M01D7.9, M03B6.1, M163.1, M60.4, mab-5, mak-2, mals-1, mdt-29, mecr-1, metl-5, mff-1,
mig-10, moa-2, molo-1, mrpl-48, mrps-18.C, mrps-22, msi-1, msp-52, mtpn-1, mtx-2, mus-81, nac-3, nape-1, nck-1, ncs-2, ndx-8, nex-2, nhr-100, nhr-64, nkb-3, nlf-1, nlp-20, nlp-48, nog-1, nol-53,
npr-37, npr-4, nrsn-1, nspd-3, nssp-35, nssp-60, nssp-65, nssp-73, ntfc-1, oig-4, osta-2, pals-25, pals-31, pas-5, pbo-5, pde-1, pdl-1, pdpr-1, phf-5, pigq-1, pmk-1, pmpl-1, pqn-92, prdh-1, prp-3,
prp-38, ptp-4A2, ptps-1, pygl-1, R03H10.6, R05C11.4, R06C1.6, R07E3.4, R09A8.5, R11.4, R11G10.3, R13D11.4, rab-19, rab-3, rabi-1, rars-1, ras-2, rcan-1, rho-1, rnf-5, rnh-1.0, rnp-3, rpb-2, rpb-9, rpl-23A.1,
rpy-1, rsf-1, ruvb-2, sap-49, sars-2, sav-1, sem-4, shc-2, skr-20, skr-3, skr-4, slc-25A18.1, slc-25A37, slcr-46.2, sod-4, soem-1, spcs-3, spig-12, spp-25, spp-9, spt-4, srlf-24, srm-1, srt-63, sssh-1,
str-119, sup-1, sup-37, svop-1, swan-2, syx-3, T01B6.1, T01C8.2, T02D1.8, T02H6.1, T06E6.10, T07E3.4, T07F12.4, T08G5.3, T10B10.8, T19C3.4, T19C4.5, T19D12.6, T19E7.6, T20D3.6, T20D4.10, T20D4.11, T20D4.12, T20D4.7, T20G5.17,
T21D12.12, T23B3.2, T23E7.6, T23F2.3, T23F2.4, T23G4.127, T23G7.3, T24B8.3, T24B8.4, T26E3.10, T26G10.7, T26H5.9, T27E4.7, T28A11.18, T28A11.19, T28A11.4, tag-196, tag-280, tag-307, tap-1, tbb-6, tct-1, tex-2, tmem-208, tre-2,
ttbk-7, ttll-4, ttll-5, ttr-2, ttr-45, ttr-54, ubc-1, ubc-19, ubc-22, ucr-11, ucr-2.1, ufl-1, unc-1, unc-43, vab-9, W01B11.6, W01D2.3, W04A4.6, W09H1.1, wah-1, xrn-2, Y113G7A.12, Y113G7A.14, Y113G7B.14, Y116A8C.44,
Y116A8C.48, Y15E3A.5, Y37D8A.6, Y37H2A.16, Y39A1A.27, Y39A3A.4, Y46G5A.15, Y46G5A.34, Y47D3A.21, Y48G9A.9, Y49A3A.4, Y51A2D.13, Y51A2D.21, Y54G11A.7, Y55D5A.4, Y56A3A.33, Y57G11C.1135, Y57G11C.38, Y60A3A.21, Y69H2.15, Y6B3B.9, Y71F9B.13, Y73B6BL.27, Y74C10AL.2, Y75B8A.23,
Y95D11A.1, Y97E10C.1, yap-1, ZC190.4, ZC247.1, ZC416.2, ZC449.5, zig-11, zip-2, ZK105.1, ZK1055.7, ZK1290.5, ZK131.11, ZK354.3, ZK512.11, ZK593.2, ZK652.8, ZK742.6, ZK813.4, ZK899.1, ZK909.6, znf-622

Genes expressed here: partial, WBPaper00029055 (4):
nhr-65, dnj-11, lir-3, R53.5
